# NMDA selective glutamate receptor signaling pathway (GO:0098989)

Organism: Homo sapiens
Source: miEAA, GO Annotations indirect mature

microRNAs (1):
hsa-miR-18a-3p
